Organism: Homo sapiens
Source: Harmonizome dataset Pathway Commons Protein-Protein Interactions
Set type: interacting protein
Association: protein-protein associations from low-throughput or high-throughput protein-protein interaction data
Measurement: association by data aggregation

Genes (8):
- SMAD7 (SMAD family member 7)
- SMAD1 (SMAD family member 1)
- NCOA3 (nuclear receptor coactivator 3)
- KDM3A (lysine demethylase 3A)
- SRF (serum response factor)
- NRF1 (nuclear respiratory factor 1)
- MRTFA (myocardin related transcription factor A)
- SVIL (supervillin)

Gene set: MKL2
MKL/myocardin-like 2.  (NCBI Entrez Gene Database, 57496)
Link: http://www.ncbi.nlm.nih.gov/gene/57496
